# GACAGCG

Organism: Homo sapiens
Source: miEAA, miRBase Seed family mature

microRNAs (1):
hsa-miR-2277-3p
